# Parkinson's disease 8

Organism: Rattus norvegicus
Source: Alliance of Genome Resources disease annotations
Evidence codes: IEA electronic annotation

A late onset Parkinson's disease that has material basis in heterozygous mutation in the LRRK2 gene, which encodes leucine rich repeat kinase 2 (dardarin), on chromosome 12q12.

Associated genes (2):
- Lrrk1 (leucine-rich repeat kinase 1): implicated via orthology, IEA based on Lrrk (Dme)
- Lrrk2 (leucine-rich repeat kinase 2): implicated via orthology, IEA based on LRRK2 (Hsa), Lrrk2 (Mmu)

Identifier: DOID:0060371
Synonyms: autosomal dominant Parkinson's disease 8; autosomal dominant Parkinson disease 8; LRRK2-RELATED CONDITION; PARK8; Parkinson disease 8
Parent terms: is a autosomal dominant disease; is a late onset Parkinson's disease
